Relations of Homo sapiens FCGR1BP in curated interaction databases, through Pathway Commons

FCGR1BP interacts with INPP5D (BioGRID) [PMID 9232445]; PTPN11 (BioGRID) [PMID 9232445].